Joubert syndrome
Homo sapiens, GenCC gene-disease validity submissions

Identifier: MONDO:0018772

Genes (31):
- AHI1 (Abelson helper integration site 1): supportive (autosomal recessive, Orphanet) PMID:22693042
- ARL13B (ARF like GTPase 13B): definitive (autosomal recessive, ClinGen) PMID:17488627 PMID:18674751; supportive (autosomal recessive, Orphanet) PMID:18674751 PMID:20301500
- ARL3 (ARF like GTPase 3): supportive (autosomal recessive, Orphanet) PMID:30269812
- ARMC9 (armadillo repeat containing 9): supportive (autosomal recessive, Orphanet) PMID:28625504
- B9D1 (B9 domain containing 1): supportive (autosomal recessive, Orphanet) PMID:24886560
- B9D2 (B9 domain containing 2): supportive (autosomal recessive, Orphanet) PMID:26092869
- CBY1 (chibby 1, beta catenin antagonist): supportive (autosomal recessive, Orphanet) PMID:33131181
- CEP104 (centrosomal protein 104): supportive (autosomal recessive, Orphanet) PMID:26477546
- CEP120 (centrosomal protein 120): supportive (autosomal recessive, Orphanet) PMID:27208211
- CEP41 (centrosomal protein 41): supportive (autosomal recessive, Orphanet) PMID:22246503
- CPLANE1 (ciliogenesis and planar polarity effector complex subunit 1): supportive (autosomal recessive, Orphanet) PMID:22425360 PMID:22693042
- CSPP1 (centrosome and spindle pole associated protein 1): supportive (autosomal recessive, Orphanet) PMID:24360803 PMID:24360808
- HYLS1 (HYLS1 centriolar and ciliogenesis associated): supportive (autosomal recessive, Orphanet) PMID:26830932
- IFT74 (intraflagellar transport 74): supportive (autosomal recessive, Orphanet) PMID:33531668
- INPP5E (inositol polyphosphate-5-phosphatase E): supportive (autosomal recessive, Orphanet) PMID:19668216
- KATNIP (katanin interacting protein): supportive (autosomal recessive, Orphanet) PMID:26714646
- KIAA0586 (KIAA0586): supportive (autosomal recessive, Orphanet) PMID:26096313
- KIAA0753 (KIAA0753): supportive (autosomal recessive, Orphanet) PMID:28220259
- MKS1 (MKS transition zone complex subunit 1): supportive (autosomal recessive, Orphanet) PMID:24886560
- OFD1 (OFD1 centriole and centriolar satellite protein): supportive (autosomal recessive, Orphanet) PMID:19800048
- PDE6D (phosphodiesterase 6D): supportive (autosomal recessive, Orphanet) PMID:24166846
- PIBF1 (progesterone immunomodulatory binding factor 1): supportive (autosomal recessive, Orphanet) PMID:26167768
- SLC30A7 (solute carrier family 30 member 7): moderate (autosomal dominant, PanelApp Australia) PMID:35751429; limited (autosomal dominant, G2P) PMID:35751429
- SUFU (SUFU negative regulator of hedgehog signaling): moderate (autosomal dominant, Ambry Genetics); supportive (autosomal recessive, Orphanet) PMID:33024317
- TCTN1 (tectonic family member 1): supportive (autosomal recessive, Orphanet) PMID:20301500 PMID:21725307
- TCTN2 (tectonic family member 2): supportive (autosomal recessive, Orphanet) PMID:21565611
- TCTN3 (tectonic family member 3): supportive (autosomal recessive, Orphanet) PMID:22883145
- TMEM218 (transmembrane protein 218): supportive (autosomal recessive, Orphanet) PMID:33791682
- TMEM237 (transmembrane protein 237): supportive (autosomal recessive, Orphanet) PMID:22152675 PMID:22693042
- TMEM67 (transmembrane protein 67): supportive (autosomal recessive, Orphanet) PMID:17160906
- TOGARAM1 (TOG array regulator of axonemal microtubules 1): supportive (autosomal recessive, Orphanet) PMID:32453716
